451LU
Homo sapiens, Harmonizome dataset COSMIC Cell Line Gene CNV Profiles

Set type: cell line
Association: gene-cell line associations by copy number variation of gene across cell lines
Measurement: copy number variation by microarray

High copy number (175):
THOC7, SYNPR-AS1, SYNPR, SLC25A26, C3orf49, SNTN, LINC00698, LRIG1, PRICKLE2-AS2, TNPO3, ATXN7, TPI1P2, PRICKLE2-AS1, CEP15, SMO, PSMD6, TSPAN33, PRICKLE2-AS3, PRICKLE2, FEZF2, CADPS, LOC407835, PSMD6-AS2, LINC00870, RYBP,
TMF1, EOGT, LMOD3, TAFA4, ARL6IP5, MIR3136, UBA3, FRMD4B, COA4, RAB6A, PLEKHB1, MRPL48, PAAF1, FAM168A, UCP3, DNAJB13, UCP2, RELT, PPME1, P2RY6, ATG16L2, MIR139, PDE2A, STARD10, ARHGEF17,
P2RY2, P4HA3, MIR4692, ARAP1, INPPL1, FCHSD2, PHOX2A, FOLR1, FOLR3, FOLR2, ALG1L9P, DEFB108B, FAM86C1P, CLPB, ANAPC15, LAMTOR1, NUMA1, IL18BP, LOC100129216, RNF121, LRTOMT, MIR3165, LOC100133315, KRTAP5-8, KRTAP5-7,
KRTAP5-11, KRTAP5-9, KRTAP5-10, NADSYN1, FLJ42102, DHCR7, MIR3664, SHANK2-AS3, LINC00536, EXT1, SACK1A-AS1, DERL1, SACK1A, ZHX2, MIR4663, C8orf76, RNF139, KLHL38, HAS2-AS1, SNTB1, ZHX1, ATAD2, FBXO32, TYW2, NTAQ1,
MTBP, HAS2, NDUFB9, TATDN1, MTSS1, TMEM65, ANXA13, MRPL13, COL14A1, FER1L6-AS1, FAM91A1, ZNF572, MIR548K, FADD, SQLE, PPFIA1, MYEOV, FER1L6, WASHC5, NSMCE2, ANO1, CTTN, FGF3, FGF4, TRIB1,
FGF19, CCND1, LTO1, LINC00861, LRATD2, SUCLG2, MIR4272, KBTBD8, CNTN3, FHIT, MIR1324, ZNF717, FLJ20518, MIR4273, PDZRN3, PPP4R2, PTPRG, EBLN2, MAGI1, PTPRG-AS1, MIR548A2, MAGI1-AS1, ADAMTS9-AS2, EPHA3, MIR4444-1,
TAFA1, SHQ1, EIF4E3, MIR1284, GXYLT2, PROK2, GPR27, ADAMTS9, FOXP1, ROBO2, MITF, C2CD3, PCAT1, MIR1206, MIR1208, MIR1205, MIR1207, LINC02912, CCAT1, POU5F1B, TRPS1, SHANK2-AS1, SHANK2, MIR1204, PVT1

Low copy number (6):
- HLA-H (major histocompatibility complex, class I, H (pseudogene))
- HLA-J (major histocompatibility complex, class I, J (pseudogene))
- ZNF737 (zinc finger protein 737)
- ZNF826P (zinc finger protein 826, pseudogene)
- FFAR3 (free fatty acid receptor 3)
- HCG4B (HLA complex group 4B)
